cell migration
Xenopus laevis, Gene Ontology annotations

The controlled self-propelled movement of a cell from one site to a destination guided by molecular cues.

Identifier: GO:0016477
Parent terms: is a cell motility
Child terms with annotated genes: ameboidal-type cell migration (34); neuron migration (11); primordial germ cell migration (4); hypothalamus cell migration (2); forebrain cell migration (1); hematopoietic stem cell migration (1); endothelial cell migration (5); wound healing, spreading of cells (3); leukocyte migration (3); cell chemotaxis (3); cell migration involved in heart development (1); skeletal muscle satellite cell migration (3)
Aspect: biological process
Evidence codes: IC inferred by curator; IDA direct assay; IEA electronic annotation; IMP mutant phenotype; ISS sequence or structural similarity

Genes annotated directly (9):
- cul3.L (cullin 3 L homeolog): acts upstream of or within, ISS
- spef1.S (sperm flagellar 1 S homeolog): acts upstream of or within, IDA PMID:25070955
- rock1.L (Rho-associated, coiled-coil containing protein kinase 1 L homeolog): acts upstream of or within positive effect, IC (occurs in cranial neural crest) PMID:28427856
- nr6a1.S (nuclear receptor subfamily 6 group A member 1 S homeolog): acts upstream of or within, IMP PMID:12729562
- adam13.L (ADAM metallopeptidase domain 13 L homeolog): involved in, IMP PMID:21316592
- cul3.S (cullin 3 S homeolog): acts upstream of or within, ISS
- tnfaip1.L (TNF alpha induced protein 1 L homeolog): acts upstream of or within, ISS
- cirbp.L (cold inducible RNA binding protein L homeolog): acts upstream of or within, IMP PMID:16600183; IEA
- cirbp.S (cold inducible RNA binding protein S homeolog): acts upstream of or within, IMP PMID:16600183; IEA

Genes annotated directly: acts upstream of or within, IEA (13):
- bcar1.L (BCAR1, Cas family scaffold protein L homeolog)
- cxcr4.L (C-X-C motif chemokine receptor 4 L homeolog)
- pak1.S (p21 protein (Cdc42/Rac)-activated kinase 1 S homeolog)
- lama5.L (laminin subunit alpha 5 L homeolog)
- nedd9.L (neural precursor cell expressed, developmentally down-regulated 9 L homeolog)
- dchs1.S (dachsous cadherin-related 1 S homeolog)
- bcar1.S (BCAR1, Cas family scaffold protein S homeolog)
- cxcr4.S (C-X-C motif chemokine receptor 4 S homeolog)
- pdgfrb.S (platelet-derived growth factor receptor, beta polypeptide S homeolog)
- pdgfra.L (platelet derived growth factor receptor alpha L homeolog)
- itgb1bp1.S (integrin subunit beta 1 binding protein 1 S homeolog)
- pdgfra.S (platelet derived growth factor receptor alpha S homeolog)
- nedd9.S (neural precursor cell expressed, developmentally down-regulated 9 S homeolog)

Further genes annotated to more specific terms (59):
ephb1.S, dclk1.S, ptp4a3.L, pikfyve.L, ndnf.L, loxl2.L, cxcl12.L, gja1.L, rhoc.L, snai2.L, septin7.L, reln.L, flrt3.S, sh3rf1.S, tes.L, jagn1.L, foxb1.S, snai2.S, rhoa.2.S, fat3.S, btf3.S, wnt11b.L, hic1.L, phactr4.L, pwwp2b.L,
wnt11.S, fat3.L, pomgnt2.L, ptp4a3.S, snai1.S, pwwp2b.S, zic2.S, zic2.L, dcx.S, grip2.L, rhoa.L, adam11.L, erbb4.L, lhx1.L, srf.L, sdc4.L, wdpcp.L, p2ry4.L, tshz1.L, elp3.L, rdd3.L, dcx.L, kmt2d.L, fgf13.L, phactr4.S,
pwwp2a.S, sox17a.S, sox17a.L, dazl.L, tbx21.L, foxd1.L, gdnf.L, zbtb33.S, srf.S
